# Heart - Left Ventricle Male 40-49

Organism: Homo sapiens
Source: Enrichr library GTEx Tissues V8 2023
Set type: genes expressed above or below average in a tissue or tissue sample
Resource: https://gtexportal.org/home/

Up-regulated or higher (100):
MYH7, TCF15, SCN5A, NDUFS6, TECRL, XPR1, CKMT2, SLC8A1, DECR1, ECSIT, DDO, MPC1, SLC4A3, LDHB, GOT1, MT1HL1, SMYD2, PKP2, PDE1C, PLN, NDUFA1, CHCHD10, MYOZ2, ASB18, MYL3,
SLC41A1, TNNI3, UQCRQ, CPT1B, FITM2, SMPX, POPDC2, COX7B, COX7A1, MYLK3, S100A1, RBM20, CASQ2, HSPB7, EIF1AY, SGCG, LSMEM2, FGF18, ITGB1BP2, KLHL31, MYL2, MDH1, RYR2, CSDC2, DCUN1D2,
FHOD3, SLC25A4, MYZAP, ETFDH, BCO2, NDUFAB1, LRRC10, PPM1K, FABP3, TENM2, PDHA1, NDUFA8, TNNI3K, TNNT2, FHL2, CDH2, NKX2-5, HRC, RD3L, SYNPO2L, UQCRC1, OGDH, NMRK2, LDB3, MYOM2,
CCDC141, MAPKAPK3, SMCO1, COQ10A, MYH7B, SLC25A30, SRL, MFN2, GJA3, CRYAB, MYBPC3, SDHA, HHATL, NEBL, ACTC1, HSPB3, DAND5, TPM1, CSRP3, MTUS2, MLYCD, ADRB1, BSG, RNF207, COX5A
